Organism: Canis lupus familiaris
Source: Gene Ontology annotations
Aspect: biological process
Evidence codes: IEA electronic annotation

Genes annotated directly (2):
- FOXB1 (forkhead box B1): involved in, IEA
- SLIT2 (slit guidance ligand 2): involved in, IEA

Further genes annotated to more specific terms (12):
- ARL13B (ADP ribosylation factor like GTPase 13B)
- CDK5R1 (cyclin dependent kinase 5 regulatory subunit 1)
- DAB2IP (DAB2 interacting protein)
- DIXDC1 (DIX domain containing 1)
- LRRK2 (leucine rich repeat kinase 2)
- NDEL1 (nudE neurodevelopment protein 1 like 1)
- OGDH (oxoglutarate dehydrogenase)
- RTN4 (reticulon 4)
- SRGAP2 (SLIT-ROBO Rho GTPase activating protein 2)
- SUN1 (Sad1 and UNC84 domain containing 1)
- SUN2 (Sad1 and UNC84 domain containing 2)
- ZMIZ1 (zinc finger MIZ-type containing 1)

GO term: telencephalon cell migration
The orderly movement of a cell from one site to another at least one of which is located in the telencephalon.
Identifier: GO:0022029
Parent terms: is a forebrain cell migration; part of telencephalon development
Child terms with annotated genes: cerebral cortex cell migration (9); substrate-independent telencephalic tangential migration (1); tangential migration from the subventricular zone to the olfactory bulb (2); telencephalon glial cell migration (6)
